# positive regulation of gamma-delta T cell differentiation

Organism: Homo sapiens
Source: Gene Ontology annotations
Aspect: biological process
Evidence codes: IEA electronic annotation; ISS sequence or structural similarity

Any process that activates or increases the frequency, rate or extent of gamma-delta T cell differentiation.

Genes annotated directly (4):
- LEF1 (lymphoid enhancer binding factor 1): involved in, ISS
- NCKAP1L (NCK associated protein 1 like): involved in, ISS; IEA
- SOX13 (SRY-box transcription factor 13): involved in, IEA
- SOX4 (SRY-box transcription factor 4): involved in, ISS; IEA

Identifier: GO:0045588
Synonyms: positive regulation of gamma-delta T lymphocyte differentiation; positive regulation of gamma-delta T-cell differentiation; positive regulation of gamma-delta T-lymphocyte differentiation; up regulation of gamma-delta T cell differentiation; up-regulation of gamma-delta T cell differentiation; upregulation of gamma-delta T cell differentiation
Parent terms: is a positive regulation of T cell differentiation; is a regulation of gamma-delta T cell differentiation; is a positive regulation of gamma-delta T cell activation
Regulates: positively regulates gamma-delta T cell differentiation
